Deoxycholic acid
Homo sapiens, Harmonizome dataset HMDB Metabolites of Enzymes

A dihydroxy-5beta-cholanic acid that has formula C24H40O4. (Chemical Entities of Biological Interest Ontology, CHEBI_28834)

Link: http://www.hmdb.ca/metabolites/HMDB00626
Set type: metabolite
Association: protein-metabolite associations by manual literature curation
Measurement: association by literature curation

Genes (10):
ABCB11, SLCO1B1, FABP6, SLC10A2, SLC10A1, SLCO4A1, NR1H4, ABCC3, SLCO1A2, SLCO1B3
